Organism: Rattus norvegicus
Source: Alliance of Genome Resources disease annotations
Evidence codes: IEA electronic annotation

Associated genes (2):
- Coq8a (coenzyme Q8A): implicated via orthology, IEA based on COQ8 (Sce), Coq8 (Dme)
- Coq8b (coenzyme Q8B): implicated via orthology, IEA based on COQ8 (Sce), COQ8B (Hsa), Coq8 (Dme)

Disease: nephrotic syndrome type 9
A familial nephrotic syndrome characterized by steroid-resistant proteinuria, hypoalbuminemia and edema with onset in the first or second decade of life that has material basis in homozygous or compound heterozygous mutation in the COQ8B gene on chromosome 19q13.
Identifier: DOID:0080391
Synonyms: ADCK4 & COQ8B-RELATED DISORDERS; COQ8B-RELATED CONDITION; NPHS9
Parent terms: is a autosomal recessive disease; is a familial nephrotic syndrome
